NT5C1A (Homo sapiens): relations recorded in MSigDB transcription factor motif sets

NT5C1A has its expression controlled by MAZ; MEF2A.